# D-glucose import across plasma membrane

Organism: Bos taurus
Source: Gene Ontology annotations
Aspect: biological process
Evidence codes: IBA biological aspect of ancestor; IEA electronic annotation; ISS sequence or structural similarity; TAS traceable author statement

The directed movement of D-glucose from outside of a cell, across the plasma membrane and into the cytosol.

Genes annotated directly (3):
- DHRS7C (dehydrogenase/reductase 7C): involved in, ISS
- SLC2A1 (solute carrier family 2 member 1): involved in, TAS PMID:9550521; IBA; IEA
- SLC5A1 (solute carrier family 5 member 1): involved in, IBA; IEA

Genes annotated directly: involved in, IBA (7):
LOC538810, SLC2A11, SLC2A2, SLC2A3, SLC2A4, SLC2A5, SLC5A4

Genes annotated directly: involved in, IEA (4):
HNF1A, PDZK1IP1, RAB4B, SLC2A10

Further genes annotated to more specific terms (3):
- INS (insulin)
- SLC27A1 (solute carrier family 27 member 1)
- ZDHHC7 (zinc finger DHHC-type palmitoyltransferase 7)

Identifier: GO:0098708
Synonyms: glucose import across plasma membrane; glucose import into cell
Parent terms: is a hexose import across plasma membrane; is a D-glucose transmembrane transport
Child terms with annotated genes: glucose import in response to insulin stimulus (4)
